HCC1954
Homo sapiens, Harmonizome dataset CCLE Cell Line Gene Expression Profiles

Set type: cell line
Association: gene-cell line associations by differential expression of gene across cell lines
Measurement: gene expression by microarray

High expression (194):
EMC2, TRIP13, TRIM41, BRD9, ORMDL3, MRPL36, INTS8, ZNF346, PGGT1B, NDUFS6, GLYATL2, LOC100288123, TMED7, CEP72, MAPK9, TRPV6, LINC02961, PGAP3, OR2L1P, LBP, STARD3, ABRA, GSDMB, GRB7, DMRTC2,
MIEN1, CYP4Z1, FMO3, STEAP4, RAD21, EIF3H, CLDN8, IL22RA2, CASP14, GSDMC, KRT15, FEM1C, LOC100507516, KLK5, CYP4B1, FAM9C, CXCL17, CNOT6, RARRES1, CDC37L1, KLHDC4, ASIC5, EXOC3, RANBP6, BRD10,
CLPTM1L, OXR1, NRAD1, RLN1, ANKRD49, RIT1, RHBDL2, ERMP1, LOC150051, LOC100507642, STK3, PEX11A, FAM209B, PUM3, IFNA5, UIMC1, IDO1, PMCHL2, AKTIP, IL3, ZCRB1, ERBB2, CDK16, OR10J1, PSMD12,
PLEKHS1, PLPP6, TAAR8, CCDC47, PHEX, ADGRG4, RACK1, ALOX15, PLGRKT, SELE, RIC1, BLOC1S3, NSFL1C, IRX2, RCL1, DPY19L4, TTC39B, MEAK7, S100A8, ATMIN, HMGB3, FMO9P, SP7, MAPK1, ZG16,
MUC3A, UTP23, GRHL1, FUNDC1, TCAP, OR2B3, CATSPERB, LOC100506530, VTCN1, BRMS1L, PEX13, FAS-AS1, GRM6, BPIFB1, COMMD10, PCED1B, KLHL36, KRT75, SDR42E1, SNAPC3, CD207, GINS4, KLK8, RNASE7, BMP3,
EXT1, STK35, TDRD1, SLC9A3-OT1, GRAMD2A, CXCL9, HYDIN, SRD5A3, SCPEP1, AP1G1, KCNS3, CASP7, POM121L9P, PRSS27, SLC1A1, PPP1R3D, CAPN13, CBR3-AS1, HOXA-AS2, GCNT1, DUSP23, SCYL2, PIP, GGCT, MGP,
PLAAT4, TNNI2, IL13RA1, SRSF8, DDRGK1, IGHE, MRE11, SSMEM1, GGT6, TAB3, LTO1, SNAP29, DOCK8-AS1, TMEM165, MC3R, VPS35, HEATR4, COX4I1, S100A9, GOLGA7, MYH1, NTN5, ESRP1, CYP4Z2P, MUCL1,
MXRA5, LOC339666, CFI, KDM4D, LURAP1L, NOX5, PHKG1, CWC15, CSTF1, PUDP, MED30, PPHLN1, CT83, NPAP1, KRT81, FAM199X, KRT78, ZIM3, MB

Low expression (148):
- ANP32E (acidic nuclear phosphoprotein 32 family member E)
- SIVA1 (SIVA1 apoptosis inducing factor)
- SNHG6 (small nucleolar RNA host gene 6)
- NME4 (NME/NM23 nucleoside diphosphate kinase 4)
- RNF26 (ring finger protein 26)
- ADAM3A (ADAM metallopeptidase domain 3A (pseudogene))
- TMX3 (thioredoxin related transmembrane protein 3)
- UQCC1 (ubiquinol-cytochrome c reductase complex assembly factor 1)
- C2CD5 (C2 calcium dependent domain containing 5)
- CPB2 (carboxypeptidase B2)
- ACSM1 (acyl-CoA synthetase medium chain family member 1)
- NAPB (NSF attachment protein beta)
- GPR45 (G protein-coupled receptor 45)
- NMUR2 (neuromedin U receptor 2)
- CPNE1 (copine 1)
- ABHD13 (abhydrolase domain containing 13)
- NPM3 (nucleophosmin/nucleoplasmin 3)
- DNAJC4 (DnaJ heat shock protein family (Hsp40) member C4)
- POGLUT1 (protein O-glucosyltransferase 1)
- MYH13 (myosin heavy chain 13)
- SEPTIN1 (septin 1)
- MYH16 (myosin heavy chain 16)
- LHCGR (luteinizing hormone/choriogonadotropin receptor)
- INTS13 (integrator complex subunit 13)
- ALAS1 (5'-aminolevulinate synthase 1)
- C12orf56 (chromosome 12 open reading frame 56)
- NNT (nicotinamide nucleotide transhydrogenase)
- RTCB (RNA 2',3'-cyclic phosphate and 5'-OH ligase)
- ABHD14A (abhydrolase domain containing 14A)
- CIMIP4 (ciliary microtubule inner protein 4)
- SH2D5 (SH2 domain containing 5)
- TLR8-AS1 (TLR8 antisense RNA 1)
- OR2H2 (olfactory receptor family 2 subfamily H member 2)
- ANGPTL8 (angiopoietin like 8)
- TFCP2 (transcription factor CP2)
- ERICH3 (glutamate rich 3)
- ADGRA1 (adhesion G protein-coupled receptor A1)
- MSANTD4 (Myb/SANT DNA binding domain containing 4 with coiled-coils)
- HECW1-IT1 (HECW1 intronic transcript 1)
- CCN6 (cellular communication network factor 6)
- FGFR1OP2 (FGFR1 oncogene partner 2)
- GPIHBP1 (glycosylphosphatidylinositol anchored high density lipoprotein binding protein 1)
- JRK (Jrk helix-turn-helix protein)
- CFAP97D1 (CFAP97 domain containing 1)
- ESD (esterase D)
- SUMO1 (small ubiquitin like modifier 1)
- HSD17B4 (hydroxysteroid 17-beta dehydrogenase 4)
- KCMF1 (potassium channel modulatory factor 1)
- SSTR4 (somatostatin receptor 4)
- ASIC4 (acid sensing ion channel subunit family member 4)
- GBP1P1 (guanylate binding protein 1 pseudogene 1)
- EDDM3B (epididymal protein 3B)
- KRT19P2 (keratin 19 pseudogene 2)
- TMEM35B (transmembrane protein 35B)
- PDK2 (pyruvate dehydrogenase kinase 2)
- ZNF264 (zinc finger protein 264)
- STX2 (syntaxin 2)
- ZNF197 (zinc finger protein 197)
- CD226 (CD226 molecule)
- ZDHHC4 (zDHHC palmitoyltransferase 4)
- TUBGCP6 (tubulin gamma complex component 6)
- TRIM68 (tripartite motif containing 68)
- PARD6G (par-6 family cell polarity regulator gamma)
- PCDHAC2 (protocadherin alpha subfamily C, 2)
- LOC100506016 (uncharacterized LOC100506016)
- IRX1 (iroquois homeobox 1)
- SYT14 (synaptotagmin 14)
- PUS3 (pseudouridine synthase 3)
- CHGB (chromogranin B)
- H1-9P (H1.9 linker histone, pseudogene)
- GTF2F1 (general transcription factor IIF subunit 1)
- RAB40A (RAB40A, member RAS oncogene family)
- ZNF853 (zinc finger protein 853)
- ZNF337 (zinc finger protein 337)
- UCP3 (uncoupling protein 3)
- LOC100130691
- ZDHHC1 (zDHHC palmitoyltransferase 1)
- DCD (dermcidin)
- P2RY4 (pyrimidinergic receptor P2Y4)
- SPAG8 (sperm associated antigen 8)
- PYROXD1 (pyridine nucleotide-disulphide oxidoreductase domain 1)
- CRNKL1 (crooked neck pre-mRNA splicing factor 1)
- FOXB1 (forkhead box B1)
- LINC00526 (long independently transcribed non-coding RNA 526)
- EDEM2 (ER degradation enhancing alpha-mannosidase like protein 2)
- KEAP1 (kelch like ECH associated protein 1)
- ACADS (acyl-CoA dehydrogenase short chain)
- MIB2 (MIB E3 ubiquitin protein ligase 2)
- F7 (coagulation factor VII)
- TSPEAR (thrombospondin type laminin G domain and EAR repeats)
- ZNF133 (zinc finger protein 133)
- RSAD1 (radical S-adenosyl methionine domain containing 1)
- XRN2 (5'-3' exoribonuclease 2)
- LOC90834
- LILRB4 (leukocyte immunoglobulin like receptor B4)
- UNKL (unk like zinc finger)
- ALPL (alkaline phosphatase, biomineralization associated)
- APOF (apolipoprotein F)
- KIAA0825 (KIAA0825)
- PGF (placental growth factor)
- CCNYL2 (cyclin Y like 2 (pseudogene))
- CST3 (cystatin C)
- LINC00029 (long independently transcribed non-coding RNA 29)
- FAM135A (family with sequence similarity 135 member A)
- CRNN (cornulin)
- SLAMF8 (SLAM family member 8)
- RPL23AP32 (ribosomal protein L23a pseudogene 32)
- PCGEM1 (PCGEM1 prostate-specific transcript)
- P4HA3 (prolyl 4-hydroxylase subunit alpha 3)
- DHX35 (DEAH-box helicase 35)
- ATP9B (ATPase phospholipid transporting 9B)
- ZBTB17 (zinc finger and BTB domain containing 17)
- SNX19 (sorting nexin 19)
- HPR (haptoglobin-related protein)
- THAP3 (THAP domain containing 3)
- PDIA2 (protein disulfide isomerase family A member 2)
- FUZ (fuzzy planar cell polarity protein)
- ANKS6 (ankyrin repeat and sterile alpha motif domain containing 6)
- NAP1L1 (nucleosome assembly protein 1 like 1)
- ECI2 (enoyl-CoA delta isomerase 2)
- GSTP1 (glutathione S-transferase pi 1)
- EEF1A1 (eukaryotic translation elongation factor 1 alpha 1)
- ORMDL1 (ORMDL sphingolipid biosynthesis regulator 1)
- GOLT1B (golgi transport 1B)
- GP9 (glycoprotein IX platelet)
- MAPK12 (mitogen-activated protein kinase 12)
- CD320 (CD320 molecule)
- LIG4 (DNA ligase 4)
- SPATA25 (spermatogenesis associated 25)
- TTC16 (tetratricopeptide repeat domain 16)
- IGHV3-9 (immunoglobulin heavy variable 3-9)
- CREBL2 (cAMP responsive element binding protein like 2)
- CDX4 (caudal type homeobox 4)
- ZNF512 (zinc finger protein 512)
- ENTPD6 (ectonucleoside triphosphate diphosphohydrolase 6)
- LOC100506354
- CSNK1E (casein kinase 1 epsilon)
- PLA2G2E (phospholipase A2 group IIE)
- LOC100507600
- C9 (complement C9)
- DOK1 (docking protein 1)
- GLT1D1 (glycosyltransferase 1 domain containing 1)
- MAPDA (N6-Methyl-AMP deaminase)
- PRM2 (protamine 2)
- MMP17 (matrix metallopeptidase 17)
- PRKY (protein kinase Y-linked (pseudogene))
- SPOP (speckle type BTB/POZ protein)
- SLC26A9 (solute carrier family 26 member 9)
